Organism: Schizosaccharomyces pombe
Source: PomBase single-locus phenotype annotations

Genes whose perturbation gives this phenotype (1):
- map3 (pheromone M-factor receptor Map3): map3+ (wild_type, Overexpression, microscopy) PMID:8380233

Further genes annotated to more specific terms (91):
exo5, nth1, nrd1, tsc2, trp663, liz1, cdc13, cyp3, SPOM_SPBC16C6.01C, ppk13, atl1, tif211, SPOM_SPAC25B8.11, fmt1, pfl9, sal3, mms1, vms1, cfh4, alb1, SPOM_SPBC800.11, pdi2, wis1, did4, SPOM_SPBC685.03,
cdc2, fub1, cem1, ntp1, rhb1, apl2, nup37, SPOM_SPCC736.13, vam6, dcr1, ppk18, etf2, ssp2, ssp1, rps1102, clr2, pfd5, epe1, ssr3, SPOM_SPBC19G7.18C, pzh1, ras1, rip1, sty1, pqr1,
cwh43, SPOM_SPAC11D3.15, cdr1, SPOM_SPAC17G6.03, sck2, SPOM_SPAPB1A11.02, rpl3001, igo1, res2, rhp14, git3, sck1, gap1, mug93, hri2, ade3, atf1, abc2, rud3, ubr1, SPOM_SPAC12B10.01C, mss116, vps11, elp3, cid11,
imp1, atg5, ebp1, msn5, dmc1, SPOM_SPAC11D3.06, pka1, SPOM_SPBC16H5.12C, ypt5, ksp1, tor1, ypt1, SPOM_SPAC15A10.07, cdr2, vps20, mnn9

Phenotype: abnormal cell morphology during nitrogen starvation
A cell phenotype in which cell morphology (i.e. the size, shape, or structure of the cell) is altered when the cell is subject to nitrogen starvation.
Identifier: FYPO:0000995
Synonyms: abnormal cell morphology during nitrogen depletion; abnormal cell morphology during nitrogen deprivation
Parent terms: is a abnormal cell morphology
Child terms with annotated genes: pear-shaped cell during nitrogen starvation (9); elongated cell during nitrogen starvation (85)
